Organism: Homo sapiens
Source: ChEA3 tissue library, innate immunity
Content: genes co-expressed with the factor in samples of this tissue

Co-expressed genes (300):
PLXNA2, FMN2, DAB2IP, ADGRL2, FBXL7, SALL2, NRCAM, LYPD1, IL17RD, PTPRF, MCC, CELSR2, ZNF423, DCLK2, ANTXR1, JAM2, RHOBTB3, ARK2C, DKK3, MYH10, WASF3, RAB6B, SRGAP3, CACNG4, ANK2,
SOX2, ZNF532, DPYSL5, TSPAN18, MN1, POU3F3, ADGRB2, BOC, DLG5, TSPAN11, APC2, NCKAP1, ZIC4, CAP2, PCDHGB6, SORBS2, SDK1, PBX1, B4GALNT4, GLI3, MEX3A, DPYSL4, MAGI1, SV2A, SEMA5B,
DCLK1, PAX3, GBX2, CDH4, HEPH, PCDHB2, GFRA1, SGCE, SYT11, CRMP1, KIF1A, COL4A5, ROBO1, GRIK5, CORO2B, BCL9, NLGN2, PRICKLE2, PAM, CLIP3, DZIP1, PNMA2, AGAP1, L1CAM, SHROOM3,
DCHS1, PARD3, EFNB2, KIRREL1, GOLGA2P7, LZTS1, TJP1, BSN, EGFR, STOX2, CHN1, NOVA2, JAM3, KIF3C, ABI2, KIAA1549, WNT3, TEAD2, ZNF853, CDH13, LRRC4B, CRB2, PTPRD, RBFOX2, DPP10,
SEMA6D, NLGN4X, SMARCA1, PCDH10, TENM3, JPH4, ARHGEF25, PNMA8A, PARD3B, VANGL2, CACHD1, SORBS1, NFASC, NFIX, SLAIN1, MOXD1, ELMOD1, SEPTIN3, SOX9, PODXL, ST8SIA2, LRP4, KIAA1549L, KIF5A, ARHGAP21,
GPRASP2, DAB1, TUSC3, SYT13, MID1, ADCY1, DDR1, IGDCC4, CNN3, MCF2L, SGCB, YAP1, C14orf132, SEMA6A, SPTBN1, NFATC4, PTPRZ1, RGMA, NKAIN1, DBN1, TRIM67, FRRS1L, NR2F2, MEGF10, CTNND2,
LRRC55, LRATD1, RND2, LMX1B, KCNQ2, ITGB4, DENND2A, SBK1, TCAF1, PCDH7, PALM, TUBB2B, ZIC1, CPLX2, ZNF536, NAP1L3, PGAP4, PIP4K2B, KAZN, MAPK10, POU3F2, CADM4, CNTFR, OBSL1, PDE9A,
AFDN, CACNG7, EFNB3, IGFBP5, WWTR1, CDH2, B3GAT1, TMEM132C, WNK2, IRS1, CADM3, COL4A6, GRIA1, AMOTL1, FGF11, ABAT, PTPN21, MAP6, NOVA1, MAGED4, INHBB, NINL, CBX1, PRRC2B, KIF5C,
TMEM108, ZEB1, NYAP1, MLLT11, ATCAY, TMEM200C, DISP3, TAFA5, FAM171A1, AP2B1, CSPG5, DDAH1, PLXNB3, ZIC3, MPDZ, ADCYAP1R1, VAT1L, FNBP1L, AUTS2, SCRN1, ZNF521, ST8SIA1, GPR161, SLC22A17, DLG3,
FHOD3, NUAK1, RP3-403A15.5, BRSK1, NEO1, LRRN3, NCAM2, ERBB4, SCN3B, FZD3, TFAP2B, MAGED4B, PCDH18, RGS8, PSRC1, DPYSL3, POU3F4, TENM2, GOLGA2P10, NDFIP1, PDZRN3, GPRC5B, SYT1, FEZ1, STMN3,
MAGED1, BRSK2, PRR36, ADGRL3, EPB41L4B, PLS3, MAPT, TRIM9, TOX3, IFT140, CELSR3, STK39, DNALI1, GOLM1, RFX4, MYEF2, CHL1, PROM1, CNR1, UBE2QL1, KLHDC8A, ARHGAP35, MPP2, APLP1, USP22,
DENND2B, TMEFF2, SNCAIP, ABCA3, NMNAT2, FAT3, DACH1, LRRC4C, PPP2R2B, CACNA2D1, TSPAN6, APBA2, MORN4, IRX2, MAP9, GPM6A, TEAD1, NPAS3, ZFYVE9, TTC3, RCN1, ZNF711, FIGN, CASTOR3P, SOBP

Transcription factor: GLI2 (GLI family zinc finger 2)
